Organism: Homo sapiens
Source: DSigDB
Evidence: kinase inhibitor profiling, Roche panel

Targets (1):
- PRKCQ (protein kinase C theta): Ki 1.58489 nM

Compound: Kinome_3136
